cerebellum development
Danio rerio, Gene Ontology annotations

The process whose specific outcome is the progression of the cerebellum over time, from its formation to the mature structure. The cerebellum is the portion of the brain in the back of the head between the cerebrum and the pons. In mice, the cerebellum controls balance for walking and standing, modulates the force and range of movement and is involved in the learning of motor skills.

Identifier: GO:0021549
Parent terms: is a animal gross anatomical part developmental process; part of metencephalon development
Child terms with annotated genes: cerebellum morphogenesis (18); cerebellar cortex development (16); cerebellar neuron development (1)
Aspect: biological process
Evidence codes: IEA electronic annotation; IGI genetic interaction; IMP mutant phenotype; ISS sequence or structural similarity

Genes annotated directly (23):
- ccdc32 (coiled-coil domain containing 32): acts upstream of or within, IMP PMID:32307552
- pcare1 (photoreceptor cilium actin regulator 1): acts upstream of or within, IGI with ZFIN:ZDB-MRPHLNO-101104-3, ZFIN:ZDB-MRPHLNO-151207-5 PMID:27029556; IMP PMID:27029556
- otud4 (OTU deubiquitinase 4): acts upstream of or within, IGI with ZFIN:ZDB-MRPHLNO-140306-1, ZFIN:ZDB-MRPHLNO-140306-2 PMID:23656588; IMP PMID:23656588
- otx2b (orthodenticle homeobox 2b): acts upstream of or within, IGI with ZFIN:ZDB-GENO-140305-1, ZFIN:ZDB-MRPHLNO-060620-3, ZFIN:ZDB-MRPHLNO-060620-5 PMID:24183937
- chmp1a (charged multivesicular body protein 1A): acts upstream of or within, IMP PMID:23023333; IMP PMID:37789895
- rp1l1a (rp1 like 1a): acts upstream of or within, IGI with ZFIN:ZDB-MRPHLNO-101104-3, ZFIN:ZDB-MRPHLNO-151207-5 PMID:27029556; IMP PMID:27029556
- fgf8a (fibroblast growth factor 8a): acts upstream of or within, IMP PMID:22223680
- rnf216 (ring finger protein 216): acts upstream of or within, IGI with ZFIN:ZDB-MRPHLNO-140306-1, ZFIN:ZDB-MRPHLNO-140306-2 PMID:23656588; IMP PMID:23656588
- bmi1a (BMI1 proto-oncogene, polycomb ring finger a): acts upstream of or within, IGI with ZFIN:ZDB-MRPHLNO-121120-7, ZFIN:ZDB-MRPHLNO-121127-1 PMID:23023333 | involved in, IEA
- tars2 (threonyl-tRNA synthetase 2, mitochondrial): acts upstream of or within, IMP PMID:37454282
- bmi1b (BMI1 proto-oncogene, polycomb ring finger b): acts upstream of or within, IGI with ZFIN:ZDB-MRPHLNO-121120-7, ZFIN:ZDB-MRPHLNO-121127-1 PMID:23023333 | involved in, IEA
- znf536 (zinc finger protein 536): acts upstream of or within, IMP PMID:38331943
- sec24d (SEC24 homolog D, COPII coat complex component): acts upstream of or within, IGI with ZFIN:ZDB-CRISPR-250807-6, ZFIN:ZDB-GENO-250808-2 PMID:40131364; IGI with ZFIN:ZDB-CRISPR-250807-7, ZFIN:ZDB-GENO-250808-2 PMID:40131364
- ift54 (intraflagellar transport 54): acts upstream of or within, IMP PMID:38868197
- otx2a (orthodenticle homeobox 2a): acts upstream of or within, IGI with ZFIN:ZDB-GENO-140305-1, ZFIN:ZDB-MRPHLNO-060620-3, ZFIN:ZDB-MRPHLNO-060620-5 PMID:24183937
- cep290 (centrosomal protein 290): acts upstream of or within, IMP PMID:16682973
- lhx1a (LIM homeobox 1a): involved in, ISS
- cep55l (centrosomal protein 55 like): acts upstream of or within, IMP PMID:28264986
- hgfa (hepatocyte growth factor a): acts upstream of or within, IGI with ZFIN:ZDB-MRPHLNO-100420-3, ZFIN:ZDB-MRPHLNO-100420-4 PMID:19732764
- brf1b (BRF1 general transcription factor IIIB subunit b): acts upstream of or within, IMP PMID:25561519
- ca8 (carbonic anhydrase 8 (inactive)): acts upstream of or within, IMP PMID:23087022
- sec24c (SEC24 homolog C, COPII coat complex component): acts upstream of or within, IGI with ZFIN:ZDB-CRISPR-250807-6, ZFIN:ZDB-GENO-250808-2 PMID:40131364; IGI with ZFIN:ZDB-CRISPR-250807-7, ZFIN:ZDB-GENO-250808-2 PMID:40131364; IMP PMID:40131364
- clpb (ClpB family mitochondrial disaggregase): acts upstream of or within, IMP PMID:25597510

Further genes annotated to more specific terms (19):
cfdp1, reln, med29, roraa, atg4da, coq8b, atxn7, prdm13, snx14, smo, atoh1c, srpk3, rbm7, clp1, med17, ptpro, stub1, agtpbp1, wnt1
